Organism: Homo sapiens
Source: Enrichr library Orphanet Augmented 2021
Set type: genes associated with a disease
Resource: http://www.orphadata.org/

Genes (102):
- ABCE1 (ATP binding cassette subfamily E member 1)
- ALKBH8 (alkB homolog 8, tRNA methyltransferase)
- AP1AR (adaptor related protein complex 1 associated regulatory protein)
- AP4E1 (adaptor related protein complex 4 subunit epsilon 1)
- API5 (apoptosis inhibitor 5)
- ATP13A3 (ATPase 13A3)
- BORA (BORA aurora kinase A activator)
- C5orf34 (chromosome 5 open reading frame 34)
- CAPRIN1 (cell cycle associated protein 1)
- CCT5 (chaperonin containing TCP1 subunit 5)
- CCT6A (chaperonin containing TCP1 subunit 6A)
- CCT8 (chaperonin containing TCP1 subunit 8)
- CDC23 (cell division cycle 23)
- CEBPZ (CCAAT enhancer binding protein zeta)
- CHAC2 (ChaC glutathione specific gamma-glutamylcyclotransferase 2)
- CHUK (component of inhibitor of nuclear factor kappa B kinase complex)
- COPB1 (coat protein complex I subunit beta 1)
- CUL2 (cullin 2)
- DARS2 (aspartyl-tRNA synthetase 2, mitochondrial)
- DDX20 (DEAD-box helicase 20)
- DDX21 (DExD-box helicase 21)
- DHX15 (DEAH-box helicase 15)
- DHX9 (DExH-box helicase 9)
- EIF2S1 (eukaryotic translation initiation factor 2 subunit alpha)
- EPRS1 (glutamyl-prolyl-tRNA synthetase 1)
- FASTKD3 (FASTK mitochondrial RNA regulator 3)
- FIGNL1 (fidgetin like 1)
- G3BP1 (G3BP stress granule assembly factor 1)
- GART (phosphoribosylglycinamide formyltransferase, phosphoribosylglycinamide synthetase, phosphoribosylaminoimidazole synthetase)
- GEMIN5 (gem nuclear organelle associated protein 5)
- GFM1 (G elongation factor mitochondrial 1)
- GFM2 (GTP dependent ribosome recycling factor mitochondrial GFM2)
- GTPBP4 (GTP binding protein 4)
- HEATR1 (HEAT repeat containing 1)
- HSPA9 (heat shock protein family A (Hsp70) member 9)
- IARS2 (isoleucyl-tRNA synthetase 2, mitochondrial)
- ICE1 (interactor of little elongation complex ELL subunit 1)
- INTS13 (integrator complex subunit 13)
- IPO7 (importin 7)
- LARP4 (La ribonucleoprotein 4)
- LIG4 (DNA ligase 4)
- LRPPRC (leucine rich pentatricopeptide repeat containing)
- LRRC40 (leucine rich repeat containing 40)
- LTV1 (LTV1 ribosome biogenesis factor)
- MAK16 (MAK16 homolog)
- MTERF3 (mitochondrial transcription termination factor 3)
- MTREX (Mtr4 exosome RNA helicase)
- MTRR (5-methyltetrahydrofolate-homocysteine methyltransferase reductase)
- NAA15 (N-alpha-acetyltransferase 15, NatA auxiliary subunit)
- NCBP1 (nuclear cap binding protein subunit 1)
- NDC1 (NDC1 transmembrane nucleoporin)
- NEMP1 (nuclear envelope integral membrane protein 1)
- NIPA2 (NIPA magnesium transporter 2)
- NKRF (NFKB repressing factor)
- NOC3L (NOC3 like DNA replication regulator)
- NOL11 (nucleolar protein 11)
- NOLC1 (nucleolar and coiled-body phosphoprotein 1)
- NSUN2 (NOP2/Sun RNA methyltransferase 2)
- NUDCD1 (NudC domain containing 1)
- NUP153 (nucleoporin 153)
- NUP160 (nucleoporin 160)
- NUP205 (nucleoporin 205)
- NUP58 (nucleoporin 58)
- OBI1 (ORC ubiquitin ligase 1)
- OTUD6B (OTU deubiquitinase 6B)
- PALB2 (partner and localizer of BRCA2)
- PDS5A (PDS5 cohesin associated factor A)
- PIGW (phosphatidylinositol glycan anchor biosynthesis class W)
- POLR1B (RNA polymerase I subunit B)
- POLR2B (RNA polymerase II subunit B)
- POP1 (POP1 ribonuclease P/MRP subunit)
- PRMT3 (protein arginine methyltransferase 3)
- RECQL (RecQ like helicase)
- RINT1 (RAD50 interactor 1)
- RRN3 (RNA polymerase I transcription factor RRN3)
- SASS6 (SAS-6 centriolar assembly protein)
- SOCS4 (suppressor of cytokine signaling 4)
- STT3B (STT3 oligosaccharyltransferase complex catalytic subunit B)
- SYNCRIP (synaptotagmin binding cytoplasmic RNA interacting protein)
- TAF1A (TATA-box binding protein associated factor, RNA polymerase I subunit A)
- TAF2 (TATA-box binding protein associated factor 2)
- TARS1 (threonyl-tRNA synthetase 1)
- TASOR2 (transcription activation suppressor family member 2)
- TFAM (transcription factor A, mitochondrial)
- TFB2M (transcription factor B2, mitochondrial)
- TOPBP1 (DNA topoisomerase II binding protein 1)
- TRMT10A (tRNA methyltransferase 10A)
- TRUB1 (TruB pseudouridine synthase family member 1)
- TSR1 (TSR1 ribosome maturation factor)
- UBQLN1 (ubiquilin 1)
- URB2 (URB2 ribosome biogenesis homolog)
- UTP15 (UTP15 small subunit processome component)
- WDR36 (WD repeat domain 36)
- WDR43 (WD repeat domain 43)
- WDR75 (WD repeat domain 75)
- XPO1 (exportin 1)
- XPOT (exportin for tRNA)
- YME1L1 (YME1 like 1 ATPase)
- ZBTB6 (zinc finger and BTB domain containing 6)
- ZNF146 (zinc finger protein 146)
- ZUP1 (zinc finger containing ubiquitin peptidase 1)
- ZW10 (zw10 kinetochore protein)

Gene set: Dubowitz syndrome ORPHA:235
